Organism: Candida albicans SC5314
Source: Gene Ontology annotations
Aspect: biological process
Evidence codes: IEA electronic annotation

Genes annotated directly (1):
- CAALFM_C100920WA (uncharacterized protein): acts upstream of or within, IEA

GO term: endocytosis, site selection
The process of selecting and or marking the position where endocytosis will occur.
Identifier: GO:0120207
Parent terms: is a protein localization to cell periphery; part of endocytosis
